resistance to dihydrocoumarin
Schizosaccharomyces pombe, PomBase single-locus phenotype annotations

An increased chemical resistance phenotype observed in the vegetative growth phase of the life cycle in which cells grow in the presence of a higher concentration of dihydrocoumarin than normal.

Identifier: FYPO:0009033
Synonyms: resistance to dihydrocoumarin during vegetative growth; resistant to dihydrocoumarin
Parent terms: is a increased resistance to chemical during vegetative growth

Genes whose perturbation gives this phenotype (1):
- cqd1 (ABC1 kinase family protein): cqd1delta (deletion, cell growth assay) PMID:34984977
